RNA polymerase I preinitiation complex assembly
Drosophila melanogaster, Gene Ontology annotations

The formation of a large multiprotein-DNA complex that self-assembles on gene promoter through the sequential recruitment of the general initiation factors that compose the preinitiation complex (PIC) (which includes including UBF, SL1, RRN3 and TBP in human). The PIC engages RNA polymerase I on its DNA template strand and sparks polymerization of the first few RNA nucleotides.

Identifier: GO:0001188
Synonyms: RNA polymerase I transcriptional preinitiation complex assembly
Parent terms: is a transcription preinitiation complex assembly; part of transcription initiation at RNA polymerase I promoter
Aspect: biological process
Evidence codes: IBA biological aspect of ancestor; IEA electronic annotation; ISS sequence or structural similarity

Genes annotated directly (2):
- TAF1B (TATA box-binding protein-associated factor RNA polymerase I subunit B): involved in, IEA; ISS
- Polr1E (RNA polymerase I subunit E): involved in, IBA
